# abnormal circulating non-hdl cholesterol level

Organism: Mus musculus (genes given as human orthologs)
Source: Harmonizome dataset MPO Gene-Phenotype Associations
Set type: phenotype
Association: gene-phenotype associations from phenotyping studies of knockout mice
Measurement: association by various assays depending on phenotype

any anomaly in the amount in the blood of non-HDL cholesterol (Mammalian Phenotype Ontology, MP_0020151)

Genes (104):
ABCA1, ACTB, ADIPOR2, AKAP9, ALOX5, ANGPTL3, ANGPTL4, AP2A2, APOA1, APOA5, APOB, APOBEC1, APOC3, APOE, BBS4, CBX6, CCDC77, CDH23, CEBPA, CES1, CHD7, CPE, CSPG4, DARS2, DBN1,
FFAR4, GCGR, GHR, GPIHBP1, GPR12, HIF1AN, HSD11B1, KCNE3, KIT, LCAT, LDLR, LDLRAP1, LEP, LEPR, LIPA, LPIN1, LPL, LRP5, MALRD1, MBTPS1, MECP2, MGAT4B, MIR122, MOGAT2, MRAP2,
MTA1, MTTP, MYO6, MYO7A, MYSM1, NOS3, NPC1L1, NR0B2, NR1D1, NR1H3, NR2C2, NSUN2, OED, OSTM1, P2RY13, PCSK9, PITPNM1, PLTP, PON1, PON2, PPARD, PRKAR2B, PRKCI, PRLHR, REG3G,
SAMD4A, SAR1B, SCP2, SEC14L2, SEC16B, SEC24A, SERPINA12, SETD1A, SFRP5, SIRT3, SLC16A2, SLC2A8, SLC3A1, SMYD2, SNAP47, SOAT2, STARD4, STK32A, SYT1, TBC1D10A, TCEAL9, TLR2, TMC6, TRPC3, TXNIP,
UBE3B, USP33, UTS2, XPNPEP1

Link: http://www.informatics.jax.org/searches/Phat.cgi?id=MP:0020151
